GO term: mitochondrial ADP transmembrane transport
Species: Bos taurus
Database: Gene Ontology annotations
Description: The process in which ADP is transported across a mitochondrial membrane, into or out of the mitochondrion.
Identifier: GO:0140021
Parent terms: is a ADP transport; is a purine-containing compound transmembrane transport; is a nucleotide transmembrane transport
Aspect: biological process
Evidence codes: IEA electronic annotation; ISS sequence or structural similarity

Genes annotated directly (6):
- SLC25A41 (solute carrier family 25 member 41): involved in, ISS
- SLC25A5 (solute carrier family 25 member 5): involved in, IEA; ISS
- SLC25A31 (solute carrier family 25 member 31): involved in, IEA
- SLC25A6 (solute carrier family 25 member 6): involved in, IEA
- SLC25A4 (solute carrier family 25 member 4): involved in, IEA; ISS
- A0A3Q1ME66: involved in, IEA
